Pathway: DNA-PK pathway in nonhomologous end joining
Species: Mus musculus
Database: NCI-Nature Pathway Interaction Database, Enrichment Map gene sets
Note: members projected from human orthologs

Genes (13):
Xrcc4, Prkdc, Polm, Poll, Xrcc6, Lig4, Aptx, Xrcc5, Aplf, Pnkp, Nhej1, Dclre1c, Dntt
